Organism: Homo sapiens
Source: DisGeNET, all sources
Class: Laboratory or Test Result

Score 0.1 to 0.3 (21):
CD68 CYP19A1 DSCAM GCKR JAK1 PPP1R12B SHBG TP53 PLXNC1 SLCO1B1 SHANK2 PLCB1 EHD3 CEP83 BAIAP2L1 ANO2 SPPL2A C2CD4C JMJD1C NR2F2-AS1 RFX8

Disease: Estradiol level result
UMLS: C1443016
